cortical cytoskeleton organization (GO:0030865)
Caenorhabditis elegans, WormEnrichr library GO Biological Process GeneRIF

Set type: genes linked to the term through PubMed papers that mention both

Genes (10):
lin-5, dhc-3, pph-6, cmd-1, rab-5, cdc-42, apr-1, rho-1, aspm-1, chc-1
